Gene set: Initiation of Nuclear Envelope (NE) Reformation
Species: Homo sapiens
Database: Harmonizome dataset Reactome Pathways 2024
Link: https://reactome.org/PathwayBrowser/#/R-HSA-2995383
Set type: pathway
Association: protein-pathway associations from curated pathways
Measurement: association by literature curation

Genes (19):
ANKLE2 KPNB1 TMPO PPP2R1A EMD VRK1 CDK1 LBR LEMD3 LEMD2 PPP2R2A SIRT2 BANF1 VRK2 LMNA CCNB2 LMNB1 PPP2CA CCNB1
